Gene list: Oculomotor Nerve Palsy
Species: Homo sapiens
Database: Enrichr library GeDiPNet 2023
Set type: genes associated with a disease
Resource: http://gedipnet.bicnirrh.res.in/

Genes (19):
PLEC, CDH23, CDC42, NF2, AIP, TRPV4, MAFB, MEN1, SMARCB1, UGT1A1, ENG, CHN1, PDGFB, TGFBR3, COL25A1, ANGPTL6, COL3A1, MYMK, SUFU
